Organism: Drosophila melanogaster
Source: FlyEnrichr library GO Biological Process GeneRIF
Set type: genes linked to the term through PubMed papers that mention both

Genes (21):
- 192347
- 47092
- Ack (Activated Cdc42 kinase)
- Cdc42 (Cell division cycle 42)
- EcR (Ecdysone receptor)
- Egfr (Epidermal growth factor receptor)
- GEFmeso (Guanine nucleotide exchange factor in mesoderm)
- gig (gigas)
- mop (myopic)
- N (Notch)
- Orai (orai)
- pbl (pebble)
- Pkn (Protein kinase N)
- PlexA (Plexin A)
- Pvr (PDGF- and VEGF-receptor related)
- Rab11 (Rab11)
- Rala (Ras-like protein A)
- Rap1 (Rap1 GTPase)
- Rheb (Ras homolog enriched in brain)
- Rho1 (Rho1)
- Tsc1 (Tsc1)

Gene list: negative regulation of GTPase activity (GO:0034260)
